Organism: Homo sapiens
Source: Harmonizome dataset TISSUES Curated Tissue Protein Expression Evidence Scores
Set type: tissue
Association: protein-tissue associations by integrating evidence from manual literature curation
Measurement: association by literature curation

Genes (9):
NAIP, EPB41L2, SDCBP, E2F3, CFL1, CHST15, RO60, GTF2H2, GTF2H4

Gene list: pro-b-lymphocyte
B cell differentiation and maturation occurs at the progression from pro-B to pre-B and into the mature B cell stages. (BRENDA Tissue and Enzyme Source Ontology, BTO_0003104)
